Cell type: Vein cell, Vein
Species: Mus musculus
Database: CellMarker 2.0
Papers: Capillary cell-type specialization in the alveolus. Nature 2020 (PMID 33057196)
Tissue: Vein
Condition: normal

Marker genes (2):
- Vwf (Von Willebrand factor): experiment (PMID 33057196)
- Nr2f2 (nuclear receptor subfamily 2, group F, member 2): experiment (PMID 33057196)
